Organism: Caenorhabditis elegans
Source: Alliance of Genome Resources disease annotations
Evidence codes: IEA electronic annotation; IMP mutant phenotype

Associated genes (33):
- akt-1 (Serine/threonine-protein kinase akt-1): implicated via orthology, IEA based on Akt2 (Mmu)
- akt-2 (Serine/threonine-protein kinase akt-2): implicated via orthology, IEA based on Akt2 (Mmu)
- atp-2 (ATP synthase subunit beta, mitochondrial): marker via orthology, IEA based on Atp5f1b (Rno)
- C07D8.6 (NADP-dependent oxidoreductase domain-containing protein): marker via orthology, IEA based on Akr1c3 (Rno)
- C32D5.12 (3-beta hydroxysteroid dehydrogenase/isomerase domain-containing protein): marker via orthology, IEA based on Hsd3b1 (Rno)
- C56G3.2 (NADP-dependent oxidoreductase domain-containing protein): marker via orthology, IEA based on Akr1c3 (Rno)
- cat-2 (Biopterin-dependent aromatic amino acid hydroxylase family profile domain-containing protein;Tyrosine 3-monooxygenase): marker via orthology, IEA based on Th (Rno)
- ced-9 (Apoptosis regulator ced-9): marker via orthology, IEA based on Bcl2 (Rno)
- clpr-1 (Calpain catalytic domain-containing protein): implicated via orthology, IEA based on CAPN10 (Hsa)
- clpr-3 (Calpain catalytic domain-containing protein): implicated via orthology, IEA based on CAPN10 (Hsa)
- clpr-4 (Calpain catalytic domain-containing protein): implicated via orthology, IEA based on CAPN10 (Hsa)
- cyd-1 (G1/S-specific cyclin-D): implicated, IMP PMID:39546504
- cyp-29A3 (Cytochrome P450): marker via orthology, IEA based on Cyp19a1 (Rno)
- cyp-29A4 (Cytochrome P450): implicated via orthology, IEA based on CYP19A1 (Hsa)
- daf-12 (Nuclear hormone receptor HR3;Nuclear hormone receptor family member daf-12): implicated via orthology, IEA based on VDR (Hsa)
- dop-4 (Dopamine receptor 4): marker via orthology, IEA based on Adra1a (Rno)
- exc-15 (NADP-dependent oxidoreductase domain-containing protein): marker via orthology, IEA based on Akr1c3 (Rno)
- gpx-3 (Glutathione peroxidase 3): marker via orthology, IEA based on Gpx3 (Rno)
- gpx-4 (Glutathione peroxidase): marker via orthology, IEA based on Gpx3 (Rno)
- gpx-5 (Glutathione peroxidase): marker via orthology, IEA based on Gpx3 (Rno)
- nhr-48 (Nuclear hormone receptor family member nhr-48;Nuclear receptor domain-containing protein): implicated via orthology, IEA based on VDR (Hsa)
- pde-4 (Phosphodiesterase;putative 3',5'-cyclic-AMP phosphodiesterase pde-4): implicated via orthology, IEA based on Pde4d (Rno) | marker via orthology, IEA based on Pde4d (Rno)
- scav-1 (SCAVenger receptor (CD36 family) related): implicated via orthology, IEA based on Cd36 (Rno)
- scav-3 (Sensory neuron membrane protein 2): implicated via orthology, IEA based on Cd36 (Rno)
- scav-4 (SCAVenger receptor (CD36 family) related): implicated via orthology, IEA based on Cd36 (Rno)
- scav-5 (SCAVenger receptor (CD36 family) related): implicated via orthology, IEA based on Cd36 (Rno)
- scav-6 (SCAVenger receptor (CD36 family) related): implicated via orthology, IEA based on Cd36 (Rno)
- ser-5 (G-protein coupled receptors family 1 profile domain-containing protein): marker via orthology, IEA based on Adra1a (Rno), Adra1b (Rno), Adra1d (Rno)
- srp-2 (Serpin domain-containing protein): marker via orthology, IEA based on SERPINE1 (Hsa)
- srp-8 (Serpin domain-containing protein): marker via orthology, IEA based on SERPINE1 (Hsa)
- strl-1 (START domain-containing protein;Steroidogenic acute regulatory-like protein 1): marker via orthology, IEA based on Star (Rno)
- Y39G8B.2 (NADP-dependent oxidoreductase domain-containing protein): marker via orthology, IEA based on Akr1c3 (Rno)
- zmp-5 (Peptidase metallopeptidase domain-containing protein): marker via orthology, IEA based on Mmp2 (Rno)

Disease: polycystic ovary syndrome
An ovarian dysfunction that is characterized by hyperandrogenism, polycystic ovaries, hirsutism, oligomenorrhea or amenorrhea, anovulation and excessive body weight.
Identifier: DOID:11612
Synonyms: hyperandrogenemia; multicystic ovaries; PCO; PCO1; PCOS; PCOS1
Parent terms: is a ovarian dysfunction; is a syndrome; is a ovarian cyst
